Organism: Rattus norvegicus
Source: Gene Ontology annotations
Aspect: biological process
Evidence codes: IBA biological aspect of ancestor; ISO sequence orthology

Genes annotated directly (2):
- Clic4 (CLIC family member 4): acts upstream of or within, ISO
- Slc11a1 (solute carrier family 11 member 1): acts upstream of or within, ISO

Genes annotated directly: involved in, IBA (7):
Vma22 Atp6v0d2 Atp6v1b2 Atp6v0a4 Atp6v1b1 Atp6v0a1 Tcirg1

Further genes annotated to more specific terms (14):
- Atp6ap2 (ATPase H+ transporting accessory protein 2)
- Cln3 (CLN3 lysosomal/endosomal transmembrane protein, battenin)
- Cln5 (CLN5 lysosomal BMP synthase)
- Cln6 (CLN6, transmembrane ER protein)
- Creg1 (cellular repressor of E1A-stimulated genes 1)
- Grn (granulin precursor)
- Lamp1 (lysosome associated membrane protein 1)
- Lamp2 (lysosome associated membrane protein 2)
- Ppt1 (palmitoyl-protein thioesterase 1)
- Snapin (SNAP-associated protein)
- Tmem106b (transmembrane protein 106B)
- Tmem9 (transmembrane protein 9)
- Vma12
- Vma21

GO term: vacuolar acidification
Any process that reduces the pH of the vacuole, corresponding to an increase in hydrogen ion concentration.
Identifier: GO:0007035
Parent terms: is a intracellular pH reduction
Child terms with annotated genes: lysosomal lumen acidification (15)
